Compound: PRASTERONE
Species: Homo sapiens
Database: Probes & Drugs

Targets (41):
- PMP22 (peripheral myelin protein 22): biochemical pActivity 4.02
- GRIN2D (glutamate ionotropic receptor NMDA type subunit 2D): agonist
- GABRG2 (gamma-aminobutyric acid type A receptor subunit gamma2): antagonist
- GABRA5 (gamma-aminobutyric acid type A receptor subunit alpha5): antagonist
- PPARA (peroxisome proliferator activated receptor alpha): activator
- GRIN1 (glutamate ionotropic receptor NMDA type subunit 1): agonist
- ESR1 (estrogen receptor 1): binding agent
- GABRB2 (gamma-aminobutyric acid type A receptor subunit beta2): antagonist
- NR1I3 (nuclear receptor subfamily 1 group I member 3): activator
- GABRE (gamma-aminobutyric acid type A receptor subunit epsilon): antagonist
- KMT2A (lysine methyltransferase 2A): biochemical pActivity 4.4
- GABRB1 (gamma-aminobutyric acid type A receptor subunit beta1): antagonist
- G6PD (glucose-6-phosphate dehydrogenase): inhibitor; biochemical pActivity 5.0; cellular pActivity 4.78
- GRIN2C (glutamate ionotropic receptor NMDA type subunit 2C): agonist
- NR1I2 (nuclear receptor subfamily 1 group I member 2): activator
- LMNA (lamin A/C): biochemical pActivity 4.45
- GABRQ (gamma-aminobutyric acid type A receptor subunit theta): antagonist
- GABRA6 (gamma-aminobutyric acid type A receptor subunit alpha6): antagonist
- GUSB (glucuronidase beta): biochemical pActivity 4.11
- GABRG1 (gamma-aminobutyric acid type A receptor subunit gamma1): antagonist
- GABRA2 (gamma-aminobutyric acid type A receptor subunit alpha2): antagonist
- GABRG3 (gamma-aminobutyric acid type A receptor subunit gamma3): antagonist
- GABRA4 (gamma-aminobutyric acid type A receptor subunit alpha4): antagonist
- ESR2 (estrogen receptor 2): activator
- GRIN2B (glutamate ionotropic receptor NMDA type subunit 2B): agonist
- SERPINA6 (serpin family A member 6): biochemical pActivity 5.0
- GRIN2A (glutamate ionotropic receptor NMDA type subunit 2A): agonist
- GABRP (gamma-aminobutyric acid type A receptor subunit pi): antagonist
- CYP3A4 (cytochrome P450 family 3 subfamily A member 4): biochemical pActivity 4.8
- UIDA: biochemical pActivity 4.11
- GABRA3 (gamma-aminobutyric acid type A receptor subunit alpha3): antagonist
- GRIN3A (glutamate ionotropic receptor NMDA type subunit 3A): agonist
- GABRB3 (gamma-aminobutyric acid type A receptor subunit beta3): antagonist
- GPBAR1 (G protein-coupled bile acid receptor 1): cellular pActivity 5.48
- SIGMAR1 (sigma receptor chaperone 1): agonist
- GABRA1 (gamma-aminobutyric acid type A receptor subunit alpha1): antagonist
- MEN1 (menin 1): biochemical pActivity 4.4
- AR (androgen receptor): agonist
- GRIN3B (glutamate ionotropic receptor NMDA type subunit 3B): agonist
- SHBG (sex hormone binding globulin): biochemical pActivity 7.84
- GABRD (gamma-aminobutyric acid type A receptor subunit delta): antagonist
